Organism: Homo sapiens
Source: Alliance of Genome Resources disease annotations
Evidence codes: IAGP association of genotype and phenotype; IEP expression pattern

Associated genes (6):
- CAT (catalase): marker, IEP PMID:19273541
- CTSS (cathepsin S): marker, IEP PMID:32476947
- HLA-DQB1 (major histocompatibility complex, class II, DQ beta 1): implicated, IAGP PMID:16188098
- HSPA1B (heat shock protein family A (Hsp70) member 1B): implicated, IAGP PMID:21471543
- HSPA1L (heat shock protein family A (Hsp70) member 1 like): implicated, IAGP PMID:21471543
- IL17F (interleukin 17F): implicated, IAGP PMID:31256521

Further genes annotated to more specific terms (30):
RTEL1, TNC, TERT, CTLA4, ARPC2, CD36, EGR1, NOS2, IFT88, MMP13, PRKCB, HMOX1, EPHX1, GSTM1, ARG1, ELN, C3, IL1RN, CSF2, TGFB1, HNRNPA3, CHIT1, MARCO, BTNL2, TNF,
CYP2E1, CCL7, CCR5, CHIA, KIF3A

Disease: pneumoconiosis
An interstitial lung disease that is caused by the inhalation of dust.
Identifier: DOID:10316
Synonyms: pneumoconioses
Parent terms: is a interstitial lung disease; is a Lung Injury; is a Occupational Diseases
Child terms with annotated genes: asbestosis (6); berylliosis (4); silicosis (24)
